MEL_cell
Homo sapiens, Enrichr library Jensen TISSUES

Set type: genes or proteins expressed in a tissue or cell type
Resource: http://tissues.jensenlab.org/

Genes (32):
- EPOR (erythropoietin receptor)
- NFE2 (nuclear factor, erythroid 2)
- SLC25A37 (solute carrier family 25 member 37)
- CPOX (coproporphyrinogen oxidase)
- ABCB7 (ATP binding cassette subfamily B member 7)
- LDB2 (LIM domain binding 2)
- GAGE2B (G antigen 2B)
- PPOX (protoporphyrinogen oxidase)
- NPRL3 (NPR3 like, GATOR1 complex subunit)
- AIFM2 (AIF family member 2, ferroptosis suppressor)
- C1orf56 (chromosome 1 open reading frame 56)
- TAL1 (TAL bHLH transcription factor 1, erythroid differentiation factor)
- CLK4 (CDC like kinase 4)
- ALAS2 (5'-aminolevulinate synthase 2)
- KLF1 (KLF transcription factor 1)
- MYB (MYB proto-oncogene, transcription factor)
- RPL35A (ribosomal protein L35a)
- RPS5 (ribosomal protein S5)
- CBFB (core-binding factor subunit beta)
- H2BC17 (H2B clustered histone 17)
- MYC (MYC proto-oncogene, bHLH transcription factor)
- FECH (ferrochelatase)
- GAGE2A (G antigen 2A)
- UBE2O (ubiquitin conjugating enzyme E2 O)
- PDCD5 (programmed cell death 5)
- HBB (hemoglobin subunit beta)
- MAGEA1 (MAGE family member A1)
- NPTN (neuroplastin)
- SPI1 (Spi-1 proto-oncogene)
- GATA1 (GATA binding protein 1)
- ABCB10 (ATP binding cassette subfamily B member 10)
- PRDX3 (peroxiredoxin 3)
